# basement membrane assembly

Organism: Macaca mulatta
Source: Gene Ontology annotations
Aspect: biological process
Evidence codes: IBA biological aspect of ancestor; IEA electronic annotation; ISS sequence or structural similarity

The aggregation, arrangement and bonding together of a set of components to form a basement membrane, a part of the extracellular region that consists of a thin layer of dense material found in various animal tissues interposed between the cells and the adjacent connective tissue.

Genes annotated directly (2):
- PXDN (peroxidasin): involved in, IEA; IBA
- RAMP2 (receptor activity modifying protein 2): involved in, ISS

Genes annotated directly: involved in, IBA (6):
LAMB1 LAMB2 LAMB3 LAMB4 MEGF9 NTN4

Identifier: GO:0070831
Parent terms: is a basement membrane organization; is a extracellular matrix assembly
